Compound: CEFSULODIN
Species: Homo sapiens
Database: Probes & Drugs

Targets (5):
- ALDH1A1 (aldehyde dehydrogenase 1 family member A1): biochemical pActivity 4.55
- HPGD (15-hydroxyprostaglandin dehydrogenase): biochemical pActivity 4.5
- KDM4E (lysine demethylase 4E): biochemical pActivity 4.4
- MAPT (microtubule associated protein tau): biochemical pActivity 4.47
- TDP1 (tyrosyl-DNA phosphodiesterase 1): biochemical pActivity 4.55
